Organism: Homo sapiens
Source: ChEA3, GTEx co-expression library
Content: the 300 genes whose expression follows the factor's most closely across GTEx samples

Co-expressed genes (300):
SERPINB5, NECTIN4, JUP, TRIM29, PERP, SACK1C, BNIPL, GJB3, CERS3, DSC3, CAPNS2, GJB5, PKP1, SACK1B, ADGRF4, TP63, TUFT1, PGLYRP3, TINCR, TFAP2A, DSP, EPHX3, FOXN1, IL20RB, PKP3,
IRF6, RDH12, GPR87, KRT80, CARD14, BICD2, KLC3, SDR9C7, LYPD3, PARD6G, SACK1G, RAPGEFL1, CTNNBIP1, SBSN, EVPL, NIPAL4, PPP1R13L, GLTP, SLC39A2, NIPAL1, KLK7, CWH43, POF1B, SPPL3, TGM5,
PLEKHN1, IPPK, ADGRF2P, KLF5, ALDH3B2, SDC1, ANKRD35, SDR42E1, ETV3, TFAP2C, RARG, LAD1, TMPRSS13, EFNA3, KLK11, GRHL1, RAB38, HS3ST6, TLCD3A, SULT2B1, IL36R, DMKN, ACER1, ABCA12, TMEM79,
COL17A1, DAPL1, DSG1, LINC00640, POU2F3, DEGS2, KCNK7, CCDC120, NCCRP1, EXPH5, CYP4F22, LGALS7, LY6G6C, DEGS1, HOPX, RDH13, PLA2G4F, GJB4, IFFO2, BPIFC, LGALSL, KRT10, TMEM254, TMEM45A, DSC1,
RNF39, PHLDB3, TET3, IL36RN, PGLYRP4, SCEL, KRTDAP, THEM5, RHOV, EPHB3, REEP4, LIPM, WFDC5, NKPD1, ALOXE3, SLC10A6, SERPINA12, KRT1, GRHL2, ALOX12B, NECTIN1, HR, ESRP1, RNF227, WNT7B,
ARHGEF5, GAN, CENPP, CLDN1, IL18, CAMSAP3, KLK5, GATA3, LINC02560, VAV3, LYPD5, SLURP1, AADACL2, C6orf132, KLK8, SERPINB7, DLX5, CLTB, AHNAK2, RAB25, IL20RA, ELOVL4, CLEC2A, PLA2G4E, LIPK,
STK24, UNC93A, SDR16C5, CASP14, DLX3, TPRG1, EDDM13, GRHL3, KLF4, EFNA4, GSDMC, TNS4, SACK1H, XKRX, MLIP-IT1, RNF225, HNRNPA1P33, MYCL, RPS6KB2, TACSTD2, ATP6V1C2, TMEM154, ACVR2A, IGSF3, PTK6,
CD1A, RASSF10, LINC02247, RORA, HES2, BLMH, FAM110A, SLC61A1, ACAD9, IQANK1, CPA4, KRT5, PSAPL1, SPTLC3, SP6, CDSN, PLA2G3, CASZ1, OVOL1-AS1, KRT14, IL36B, LINC01805, KPRP, CBLC, HOXC13-AS,
LY6D, KLF3, CDHR1, C19orf33, CDC42BPG, SPTSSB, ARHGEF19, IRX4, SERPINB12, RALBP1, OVOL1, IDE, VANGL2, KPLCE, INAVA, SERPINB8, PROM2, GSDMA, FLG, CD207, SFN, SGPL1, INKA1, RAB11A, LTB4R2,
ZNF57, SYT8, TP53AIP1, LORICRIN, IGFL3, GGT6, GPR157, SH3GL1, LAMB4, KRT77, RHBDL2, ZDHHC5, TMEM134, WNT4, ASPRV1, SOX15, ZNF385A, KLRF2, LYPD6B, CALML5, FBXO28, IVL, CHMP4C, PTPN13, WFDC21P,
COL7A1, IL37, BAIAP2, GAL3ST4, FLG2, TRIM35, WNT3, IGFL2, SEMA3F, CDCP1, RCC2, MPZL3, EPS8L1, CLCA2, TNFRSF19, MIR205HG, ACVR1B, CRYBG2, NDFIP2, ZBTB7B, PGAP2, ZBTB7C, ELL3, KLF8, STARD5,
DUSP7, LRP4-AS1, CDCA4, TCHP, MLANA, EIF6, DENND2C, TOP6BL, ELOVL1, LCE2B, SLC46A2, SLC35F2, TMEM40, KRT23, SPINT1, AMMECR1, PNPLA1, ARHGEF35, ACBD3-AS1, KDF1, PLA2G4E-AS1, MAL2, LINC01254, DLK2, ABHD12B

Transcription factor: ZNF750 (zinc finger protein 750)
